regulation of extracellular matrix assembly
Homo sapiens, Harmonizome dataset GO Biological Process Annotations 2025

Any process that modulates the frequency, rate or extent of extracellular matrix assembly. (Gene Ontology, GO_1901201)

Link: http://amigo.geneontology.org/amigo/term/GO:1901201
Set type: biological process
Association: gene-biological process associations from curated gene annotations
Measurement: association by literature curation

Genes (11):
- AGXT (alanine--glyoxylate aminotransferase)
- EMILIN1 (elastin microfibril interfacer 1)
- NOTCH1 (notch receptor 1)
- PPARG (peroxisome proliferator activated receptor gamma)
- RGCC (regulator of cell cycle)
- SMAD3 (SMAD family member 3)
- SMAD4 (SMAD family member 4)
- TGFB1 (transforming growth factor beta 1)
- TGFBR1 (transforming growth factor beta receptor 1)
- TGFBR3 (transforming growth factor beta receptor 3)
- TIE1 (tyrosine kinase with immunoglobulin like and EGF like domains 1)
